Set: GOBP_PROTEIN_CATABOLIC_PROCESS_IN_THE_VACUOLE
Species: Mus musculus
Database: MSigDB 2026.2.Mm, GO biological process
Description: protein catabolic process in the vacuole
Exact source: GO:0007039

Members (31):
- Ap5z1 (adaptor-related protein complex 5, zeta 1 subunit)
- Atp13a2 (ATPase type 13A2)
- Ccdc115
- Cd81 (CD81 antigen)
- Cln3 (CLN3 lysosomal/endosomal transmembrane protein, battenin)
- Cst7 (cystatin F (leukocystatin))
- Ctsh (cathepsin H)
- Dpp7 (dipeptidylpeptidase 7)
- Gba1 (glucosylceramidase beta 1)
- Grn (granulin)
- Lamp2 (lysosomal-associated membrane protein 2)
- Laptm4b (lysosomal-associated protein transmembrane 4B)
- Laptm5 (lysosomal-associated protein transmembrane 5)
- Ldlr (low density lipoprotein receptor)
- Lrp1 (low density lipoprotein receptor-related protein 1)
- Marchf2 (membrane associated ring-CH-type finger 2)
- Mfsd8 (major facilitator superfamily domain containing 8)
- Mgat3 (mannoside acetylglucosaminyltransferase 3)
- Plbd1 (phospholipase B domain containing 1)
- Psap (prosaposin)
- Slc17a9 (solute carrier family 17, member 9)
- Smurf1 (SMAD specific E3 ubiquitin protein ligase 1)
- Smurf2 (SMAD specific E3 ubiquitin protein ligase 2)
- Sorl1 (sortilin-related receptor, LDLR class A repeats-containing)
- Tcirg1 (T cell, immune regulator 1, ATPase, H+ transporting, lysosomal V0 protein A3)
- Tmem106b (transmembrane protein 106B)
- Tmem199
- Tpp1 (tripeptidyl peptidase I)
- Usp8 (ubiquitin specific peptidase 8)
- Vps13a (vacuolar protein sorting 13A)
- Vps35 (VPS35 retromer complex component)
